TG(20:3n6/20:3(5Z,8Z,11Z)/22:5(4Z,7Z,10Z,13Z,16Z))
Homo sapiens, Harmonizome dataset HMDB Metabolites of Enzymes

Link: http://www.hmdb.ca/metabolites/HMDB53801
Set type: metabolite
Association: protein-metabolite associations by manual literature curation
Measurement: association by literature curation

Genes (34):
- MOGAT3 (monoacylglycerol O-acyltransferase 3)
- DGAT1 (diacylglycerol O-acyltransferase 1)
- APOE (apolipoprotein E)
- APOC3 (apolipoprotein C3)
- CPT2 (carnitine palmitoyltransferase 2)
- LIPE (lipase E, hormone sensitive type)
- PNLIP (pancreatic lipase)
- CPT1B (carnitine palmitoyltransferase 1B)
- CETP (cholesteryl ester transfer protein)
- P4HB (prolyl 4-hydroxylase subunit beta)
- MTTP (microsomal triglyceride transfer protein)
- CD36 (CD36 molecule (CD36 blood group))
- APOA5 (apolipoprotein A5)
- PNLIPRP1 (pancreatic lipase related protein 1)
- CES1 (carboxylesterase 1)
- LIPA (lipase A, lysosomal acid type)
- SLC27A1 (solute carrier family 27 member 1)
- CEL (carboxyl ester lipase)
- MGLL (monoglyceride lipase)
- PLB1 (phospholipase B1)
- PNPLA4 (patatin like domain 4, phospholipase and triacylglycerol lipase)
- PNLIPRP2 (pancreatic lipase related protein 2 (gene/pseudogene))
- DGAT2 (diacylglycerol O-acyltransferase 2)
- PNPLA3 (patatin like domain 3, 1-acylglycerol-3-phosphate O-acyltransferase)
- MOGAT2 (monoacylglycerol O-acyltransferase 2)
- LIPC (lipase C, hepatic type)
- CPT1A (carnitine palmitoyltransferase 1A)
- MOGAT1 (monoacylglycerol O-acyltransferase 1)
- LIPF (lipase F, gastric type)
- APOB (apolipoprotein B)
- LIPG (lipase G, endothelial type)
- APOA1 (apolipoprotein A1)
- LPL (lipoprotein lipase)
- APOA4 (apolipoprotein A4)
